Disease: mitochondrial DNA depletion syndrome 15
Species: Caenorhabditis elegans
Database: Alliance of Genome Resources disease annotations
Description: A mitochondrial DNA depletion syndrome that is characterized by severe intrauterine growth restriction, neonatal-onset hypoglycemia and liver dysfunction, mitochondrial DNA depletion in liver and skeletal muscle, and abnormal mitochondrial morphology observed in skeletal muscle and has material basis in homozygous mutation in the TFAM gene on chromosome 10q21.
Identifier: DOID:0080337
Synonyms: mitochondrial DNA depletion syndrome 15 (hepatocerebral type); MTDPS15; TFAM-related condition
Parent terms: is a autosomal recessive disease; is a mitochondrial DNA depletion syndrome; is a hepatic encephalopathy; is a mitochondrial myopathy
Evidence codes: IEA electronic annotation

Associated genes (1):
- hmg-5 (HMG box-containing protein 5): implicated via orthology, IEA based on TFAM (Dme), TFAM (Hsa)
